Organism: Candida dubliniensis CD36
Source: Gene Ontology annotations
Aspect: molecular function
Evidence codes: IEA electronic annotation

Genes annotated directly (2):
- AMO1 (Amo1p): enables, IEA
- AMO2 (Amo2p): enables, IEA

Further genes annotated to more specific terms (3):
DAO1 DAO2 IFG3

GO term: primary methylamine oxidase activity
Catalysis of the reaction: a primary methyl amine + H2O + O2 = an aldehyde + H2O2 + NH4+.
Identifier: GO:0008131
Synonyms: primary-amine:oxygen oxidoreductase (deaminating) activity
Parent terms: is a monoamine oxidase activity
Child terms with annotated genes: D-amino-acid oxidase activity (3)
